Organism: Saccharomyces cerevisiae S288C
Source: Gene Ontology annotations
Aspect: biological process
Evidence codes: IMP mutant phenotype

Genes annotated directly (1):
- SDH8 (Sdh8p): involved in, IMP PMID:24954416

Further genes annotated to more specific terms (18):
- CCS1 (copper chaperone CCS1)
- CTA1 (catalase A)
- CTT1 (catalase T)
- CUP1-1 (metallothionein CUP1-1)
- CUP1-2 (metallothionein CUP1-2)
- DDR2 (Ddr2p)
- MRP1 (mitochondrial 37S ribosomal protein mS43 MRP1)
- MSN2 (stress-responsive transcriptional activator MSN2)
- MSN4 (stress-responsive transcriptional activator MSN4)
- NCL1 (tRNA (cytosine-C5-)-methyltransferase)
- RIM15 (protein kinase RIM15)
- RSM26 (mitochondrial 37S ribosomal protein mS42 RSM26)
- SOD1 (superoxide dismutase SOD1)
- SOD2 (superoxide dismutase SOD2)
- STE20 (mitogen-activated protein kinase kinase kinase kinase STE20)
- TRR1 (thioredoxin-disulfide reductase TRR1)
- TRR2 (thioredoxin-disulfide reductase TRR2)
- UBP2 (ubiquitin-specific protease UBP2)

GO term: cellular response to reactive oxygen species
Any process that results in a change in state or activity of a cell (in terms of movement, secretion, enzyme production, gene expression, etc.) as a result of a reactive oxygen species stimulus. Reactive oxygen species include singlet oxygen, superoxide, and oxygen free radicals.
Identifier: GO:0034614
Synonyms: cellular response to active oxygen species; cellular response to AOS; cellular response to reactive oxidative species; cellular response to reactive oxygen intermediate; cellular response to ROI; cellular response to ROS
Parent terms: is a response to reactive oxygen species; is a cellular response to oxidative stress; is a cellular response to oxygen-containing compound
Child terms with annotated genes: cellular response to hydrogen peroxide (7); cellular response to oxygen radical (11)
